Organism: Homo sapiens
Source: Harmonizome dataset GO Molecular Function Annotations 2025
Set type: molecular function
Association: gene-molecular function associations from curated gene annotations
Measurement: association by literature curation

Genes (110):
- IL31 (interleukin 31)
- SH2B3 (SH2B adaptor protein 3)
- IL3 (interleukin 3)
- CCL5 (C-C motif chemokine ligand 5)
- IL36A (interleukin 36 alpha)
- IL9 (interleukin 9)
- SDCBP (syndecan binding protein)
- IL1RN (interleukin 1 receptor antagonist)
- SOCS3 (suppressor of cytokine signaling 3)
- EBI3 (Epstein-Barr virus induced 3)
- VEGFA (vascular endothelial growth factor A)
- IL25 (interleukin 25)
- PIBF1 (progesterone immunomodulatory binding factor 1)
- IL2 (interleukin 2)
- IL18 (interleukin 18)
- PRL (prolactin)
- VEGFD (vascular endothelial growth factor D)
- TGFBRAP1 (transforming growth factor beta receptor associated protein 1)
- LIF (LIF interleukin 6 family cytokine)
- PYCARD (PYD and CARD domain containing)
- ERAP1 (endoplasmic reticulum aminopeptidase 1)
- CSH2 (chorionic somatomammotropin hormone 2)
- TNFSF11 (TNF superfamily member 11)
- TLR5 (toll like receptor 5)
- SPRED2 (sprouty related EVH1 domain containing 2)
- IL12RB1 (interleukin 12 receptor subunit beta 1)
- CTF1 (cardiotrophin 1)
- IFNA21 (interferon alpha 21)
- CCRL2 (C-C motif chemokine receptor like 2)
- IL21 (interleukin 21)
- IL36B (interleukin 36 beta)
- TLR9 (toll like receptor 9)
- IL6 (interleukin 6)
- CCL21 (C-C motif chemokine ligand 21)
- CSHL1 (chorionic somatomammotropin hormone like 1)
- IL11 (interleukin 11)
- CXCL12 (C-X-C motif chemokine ligand 12)
- TYK2 (tyrosine kinase 2)
- IL13 (interleukin 13)
- TSLP (thymic stromal lymphopoietin)
- CSF3 (colony stimulating factor 3)
- SOCS1 (suppressor of cytokine signaling 1)
- IL10 (interleukin 10)
- S100A9 (S100 calcium binding protein A9)
- IFNA14 (interferon alpha 14)
- CSF1 (colony stimulating factor 1)
- INHBC (inhibin subunit beta C)
- CISH (cytokine inducible SH2 containing protein)
- JAK1 (Janus kinase 1)
- SMAD2 (SMAD family member 2)
- CRLF1 (cytokine receptor like factor 1)
- IL12B (interleukin 12B)
- GH2 (growth hormone 2)
- IFNL1 (interferon lambda 1)
- TNFSF9 (TNF superfamily member 9)
- CCL19 (C-C motif chemokine ligand 19)
- GH1 (growth hormone 1)
- LIFR (LIF receptor subunit alpha)
- IL23A (interleukin 23 subunit alpha)
- EPX (eosinophil peroxidase)
- ADAM17 (ADAM metallopeptidase domain 17)
- CCM2 (CCM2 scaffold protein)
- CD300LF (CD300 molecule like family member f)
- IL22 (interleukin 22)
- IL27 (interleukin 27)
- CCL25 (C-C motif chemokine ligand 25)
- IFNA8 (interferon alpha 8)
- IL4 (interleukin 4)
- DNAJA3 (DnaJ heat shock protein family (Hsp40) member A3)
- TNFSF18 (TNF superfamily member 18)
- TGFB2 (transforming growth factor beta 2)
- SOCS2 (suppressor of cytokine signaling 2)
- S100A14 (S100 calcium binding protein A14)
- TRIP6 (thyroid hormone receptor interactor 6)
- VEGFB (vascular endothelial growth factor B)
- IL6R (interleukin 6 receptor)
- IL34 (interleukin 34)
- RHEX (regulator of hemoglobinization and erythroid cell expansion)
- XCL1 (X-C motif chemokine ligand 1)
- FKBP1A (FKBP prolyl isomerase 1A)
- CNTF (ciliary neurotrophic factor)
- TGFBR3 (transforming growth factor beta receptor 3)
- IL20 (interleukin 20)
- SYK (spleen associated tyrosine kinase)
- IL23R (interleukin 23 receptor)
- IL12A (interleukin 12A)
- IL6ST (interleukin 6 cytokine family signal transducer)
- IFNW1 (interferon omega 1)
- SMURF1 (SMAD specific E3 ubiquitin protein ligase 1)
- SMAD3 (SMAD family member 3)
- IL37 (interleukin 37)
- JAK2 (Janus kinase 2)
- DDTL (D-dopachrome tautomerase like)
- TNFSF4 (TNF superfamily member 4)
- PXDN (peroxidasin)
- JAK3 (Janus kinase 3)
- CSH1 (chorionic somatomammotropin hormone 1)
- IFNA5 (interferon alpha 5)
- PGF (placental growth factor)
- IL36RN (interleukin 36 receptor antagonist)
- FADD (Fas associated via death domain)
- USP15 (ubiquitin specific peptidase 15)
- SPRED1 (sprouty related EVH1 domain containing 1)
- IL1B (interleukin 1 beta)
- ADAM8 (ADAM metallopeptidase domain 8)
- OSMR (oncostatin M receptor)
- CLCF1 (cardiotrophin like cytokine factor 1)
- IFNB1 (interferon beta 1)
- TIMM50 (translocase of inner mitochondrial membrane 50)
- KITLG (KIT ligand)

Gene list: cytokine receptor binding
Interacting selectively and non-covalently with a cytokine receptor. (Gene Ontology, GO_0005126)
Link: http://amigo.geneontology.org/amigo/term/GO:0005126
